# rheumatoid arthritis

Organism: Rattus norvegicus
Source: Alliance of Genome Resources disease annotations
Evidence codes: IAGP association of genotype and phenotype; IDA direct assay; IEA electronic annotation; IEP expression pattern; IMP mutant phenotype

An arthritis that is an autoimmune disease which attacks healthy cells and tissue located in joint.

Associated genes (149):
- Acan (aggrecan): marker via orthology, IEA based on ACAN (Hsa)
- Adamts4 (ADAM metallopeptidase with thrombospondin type 1 motif, 4): marker via orthology, IEA based on ADAMTS4 (Hsa)
- Adamts5 (ADAM metallopeptidase with thrombospondin type 1 motif, 5): marker via orthology, IEA based on ADAMTS5 (Hsa)
- Adipoq (adiponectin, C1Q and collagen domain containing): marker via orthology, IEA based on ADIPOQ (Hsa)
- Adrb3 (adrenoceptor beta 3): implicated via orthology, IEA based on ADRB3 (Hsa)
- Ager (advanced glycosylation end product-specific receptor): marker via orthology, IEA based on AGER (Hsa)
- Ang (angiogenin): marker via orthology, IEA based on ANG (Hsa)
- Ang2 (angiogenin, ribonuclease A family, member 2): marker via orthology, IEA based on ANG (Hsa)
- Apoa4 (apolipoprotein A4): marker via orthology, IEA based on APOA4 (Hsa)
- Azgp1 (alpha-2-glycoprotein 1, zinc-binding): marker, IEP PMID:18372237
- Bglap (bone gamma-carboxyglutamate protein): marker via orthology, IEA based on BGLAP (Hsa)
- Btnl2 (butyrophilin-like 2): implicated via orthology, IEA based on BTNL2 (Hsa)
- C3 (complement C3): marker via orthology, IEA based on C3 (Hsa)
- C4b (complement C4B): implicated via orthology, IEA based on C4B (Hsa)
- Ca1 (carbonic anhydrase 1): implicated via orthology, IEA based on CA1 (Hsa)
- Ca2 (carbonic anhydrase 2): implicated via orthology, IEA based on CA2 (Hsa)
- Casp7 (caspase 7): marker via orthology, IEA based on CASP7 (Hsa)
- Cast (calpastatin): implicated via orthology, IEA based on CAST (Hsa)
- Ccl12 (C-C motif chemokine ligand 12): marker via orthology, IEA based on CCL2 (Hsa)
- Ccl2 (C-C motif chemokine ligand 2): marker via orthology, IEA based on CCL2 (Hsa)
- Ccl22 (C-C motif chemokine ligand 22): marker via orthology, IEA based on CCL22 (Hsa)
- Ccn1 (cellular communication network factor 1): marker via orthology, IEA based on CCN1 (Hsa)
- Ccr1 (C-C motif chemokine receptor 1): implicated via orthology, IEA based on CCR1 (Hsa)
- Ccr1l1 (chemokine (C-C motif) receptor 1-like 1): implicated via orthology, IEA based on CCR1 (Hsa)
- Ccr3 (C-C motif chemokine receptor 3): marker via orthology, IEA based on CCR3 (Hsa)
- Ccr4 (C-C motif chemokine receptor 4): marker via orthology, IEA based on CCR4 (Hsa)
- Ccr5 (C-C motif chemokine receptor 5): implicated via orthology, IEA based on CCR5 (Hsa)
- Cd244 (CD244 molecule): implicated via orthology, IEA based on CD244 (Hsa)
- Cd244l1 (CD244 molecule like 1): implicated via orthology, IEA based on CD244 (Hsa)
- Cd28 (Cd28 molecule): marker via orthology, IEA based on CD28 (Hsa)
- Cd40 (CD40 molecule): implicated via orthology, IEA based on CD40 (Hsa)
- Cd80 (Cd80 molecule): marker via orthology, IEA based on CD80 (Hsa)
- Cebpb (CCAAT/enhancer binding protein beta): marker via orthology, IEA based on CEBPB (Hsa)
- Chi3l1 (chitinase 3 like 1): marker via orthology, IEA based on CHI3L1 (Hsa)
- Chrna7 (cholinergic receptor nicotinic alpha 7 subunit): marker, IEP PMID:31279484
- Ciita (class II, major histocompatibility complex, transactivator): implicated via orthology, IEA based on CIITA (Hsa)
- Clec16a (C-type lectin domain containing 16A): implicated via orthology, IEA based on CLEC16A (Hsa)
- Crp (C-reactive protein): implicated, IDA PMID:22173958 | marker via orthology, IEA based on CRP (Hsa)
- Cx3cl1 (C-X3-C motif chemokine ligand 1): marker via orthology, IEA based on CX3CL1 (Hsa)
- Cxcr3 (C-X-C motif chemokine receptor 3): marker via orthology, IEA based on CXCR3 (Hsa)
- Dnase2 (deoxyribonuclease 2, lysosomal): implicated via orthology, IEA based on Dnase2a (Mmu)
- Dnmt1 (DNA methyltransferase 1): marker via orthology, IEA based on DNMT1 (Hsa)
- Dnmt3b (DNA methyltransferase 3 beta): implicated via orthology, IEA based on DNMT3B (Hsa)
- Edn1 (endothelin 1): implicated via orthology, IEA based on EDN1 (Hsa)
- Eln (elastin): implicated via orthology, IEA based on ELN (Hsa)
- Epas1 (endothelial PAS domain protein 1): marker via orthology, IEA based on EPAS1 (Hsa)
- Esco2 (establishment of sister chromatid cohesion N-acetyltransferase 2): marker via orthology, IEA based on ESCO2 (Hsa)
- Esco2-ps2 (establishment of cohesion 1 homolog 2 (S. cerevisiae), pseudogene 2): marker via orthology, IEA based on ESCO2 (Hsa)
- Esr2 (estrogen receptor 2): implicated via orthology, IEA based on ESR2 (Hsa)
- Fas (Fas cell surface death receptor): implicated via orthology, IEA based on FAS (Hsa)
- Fcgr1a (Fc gamma receptor 1A): marker via orthology, IEA based on FCGR1A (Hsa)
- Fcgr2a (Fc gamma receptor 2A): implicated via orthology, IEA based on FCGR2A (Hsa)
- Fcgr2al1 (Fc gamma receptor 2A like 1): implicated via orthology, IEA based on FCGR2A (Hsa)
- Fcgr3a (Fc gamma receptor 3A): implicated via orthology, IEA based on FCGR3A (Hsa)
- Foxo3 (forkhead box O3): marker via orthology, IEA based on FOXO3 (Hsa)
- Gc (vitamin D binding protein): marker via orthology, IEA based on GC (Hsa)
- Grk2 (G protein-coupled receptor kinase 2): marker via orthology, IEA based on GRK2 (Hsa)
- Grk5 (G protein-coupled receptor kinase 5): marker via orthology, IEA based on GRK5 (Hsa)
- Grk6 (G protein-coupled receptor kinase 6): marker via orthology, IEA based on GRK6 (Hsa)
- Gstm1 (glutathione S-transferase mu 1): implicated via orthology, IEA based on GSTM1 (Hsa)
- Gstm2 (glutathione S-transferase mu 2): implicated via orthology, IEA based on GSTM1 (Hsa)
- Gstt1 (glutathione S-transferase theta 1): implicated via orthology, IEA based on GSTT1 (Hsa)
- Hfe (homeostatic iron regulator): implicated via orthology, IEA based on HFE (Hsa)
- Hgf (hepatocyte growth factor): marker via orthology, IEA based on HGF (Hsa)
- Hif1a (hypoxia inducible factor 1 subunit alpha): marker via orthology, IEA based on HIF1A (Hsa)
- Hnrnpa2b1 (heterogeneous nuclear ribonucleoprotein A2/B1): implicated, IDA PMID:18025202
- Hsp90aa1 (heat shock protein 90 alpha family class A member 1): marker via orthology, IEA based on HSP90AA1 (Hsa) | marker, IEP PMID:27277474
- Hspa4 (heat shock protein family A (Hsp70) member 4): marker via orthology, IEA based on HSPA4 (Hsa)
- Hspa5 (heat shock protein family A (Hsp70) member 5): marker via orthology, IEA based on HSPA5 (Hsa)
- Hspa9 (heat shock protein family A (Hsp70) member 9): marker via orthology, IEA based on HSPA9 (Hsa)
- Hspb1 (heat shock protein family B (small) member 1): marker via orthology, IEA based on HSPB1 (Hsa)
- Hspd1 (heat shock protein family D (Hsp60) member 1): marker via orthology, IEA based on HSPD1 (Hsa)
- Hspd1l1 (heat shock protein family D (Hsp60) member 1 like 1): marker via orthology, IEA based on HSPD1 (Hsa)
- Ifng (interferon gamma): implicated via orthology, IEA based on IFNG (Hsa)
- Igf2 (insulin-like growth factor 2): marker via orthology, IEA based on IGF2 (Hsa)
- Il10 (interleukin 10): implicated via orthology, IEA based on IL10 (Hsa)
- Il13 (interleukin 13): marker via orthology, IEA based on IL13 (Hsa)
- Il17a (interleukin 17A): implicated via orthology, IEA based on IL17A (Hsa)
- Il1a (interleukin 1 alpha): marker via orthology, IEA based on IL1A (Hsa) | implicated via orthology, IEA based on IL1A (Hsa)
- Il1b (interleukin 1 beta): marker via orthology, IEA based on IL1B (Hsa)
- Il1rn (interleukin 1 receptor antagonist): implicated via orthology, IEA based on IL1RN (Hsa)
- Il2 (interleukin 2): implicated via orthology, IEA based on IL2 (Hsa)
- Il20 (interleukin 20): marker via orthology, IEA based on IL20 (Hsa)
- Il23r (interleukin 23 receptor): implicated via orthology, IEA based on IL23R (Hsa)
- Il3 (interleukin 3): implicated via orthology, IEA based on IL3 (Hsa)
- Il4r (interleukin 4 receptor): implicated via orthology, IEA based on IL4R (Hsa)
- Il5 (interleukin 5): marker via orthology, IEA based on IL5 (Hsa)
- Il6st (interleukin 6 cytokine family signal transducer): implicated via orthology, IEA based on Il6st (Mmu)
- Irf5 (interferon regulatory factor 5): implicated via orthology, IEA based on IRF5 (Hsa)
- Itpa (inosine triphosphatase): implicated via orthology, IEA based on ITPA (Hsa)
- Kat2b (lysine acetyltransferase 2B): marker via orthology, IEA based on KAT2B (Hsa)
- Kif5a (kinesin family member 5A): implicated via orthology, IEA based on KIF5A (Hsa)
- Kmt2c (lysine methyltransferase 2C): implicated, IMP PMID:33914205
- Lbp (lipopolysaccharide binding protein): marker via orthology, IEA based on LBP (Hsa)
- Lrrk2 (leucine-rich repeat kinase 2): marker via orthology, IEA based on LRRK2 (Hsa)
- Mbd2 (methyl-CpG binding domain protein 2): marker via orthology, IEA based on MBD2 (Hsa)
- Mbd4 (methyl-CpG binding domain 4 DNA glycosylase): implicated via orthology, IEA based on MBD4 (Hsa)
- Mill1 (MHC I like leukocyte 1): marker via orthology, IEA based on MICA (Hsa)
- Mir146a (microRNA 146a): marker via orthology, IEA based on MIR146A (Hsa)
- Mir23b (microRNA 23b): marker via orthology, IEA based on MIR23B (Hsa)
- Mmp1 (matrix metallopeptidase 1): marker via orthology, IEA based on MMP1 (Hsa)
- Mmp14 (matrix metallopeptidase 14): implicated via orthology, IEA based on Mmp14 (Mmu)
- Mmp1b (matrix metallopeptidase 1b (interstitial collagenase)): marker via orthology, IEA based on MMP1 (Hsa)
- Mmp3 (matrix metallopeptidase 3): marker via orthology, IEA based on MMP3 (Hsa)
- Mmp8 (matrix metallopeptidase 8): marker via orthology, IEA based on MMP8 (Hsa)
- Mmp9 (matrix metallopeptidase 9): marker via orthology, IEA based on MMP9 (Hsa)
- mt-Nd1 (NADH dehydrogenase 1, mitochondrial): implicated via orthology, IEA based on MT-ND1 (Hsa)
- Mthfr (methylenetetrahydrofolate reductase): implicated via orthology, IEA based on MTHFR (Hsa)
- Muc1 (mucin 1, cell surface associated): marker via orthology, IEA based on MUC1 (Hsa)
- Ncf1 (neutrophil cytosolic factor 1): implicated, IAGP PMID:21275845
- Ncf2 (neutrophil cytosolic factor 2): implicated via orthology, IEA based on NCF2 (Hsa)
- Ncf4 (neutrophil cytosolic factor 4): implicated via orthology, IEA based on NCF4 (Hsa)
- Nfkbil1 (NFKB inhibitor like 1): implicated via orthology, IEA based on NFKBIL1 (Hsa)
- Notch4 (notch receptor 4): marker via orthology, IEA based on NOTCH4 (Hsa)
- Npsr1 (neuropeptide S receptor 1): implicated via orthology, IEA based on NPSR1 (Hsa)
- Nr3c1 (nuclear receptor subfamily 3, group C, member 1): marker, IEP PMID:18448865
- Oprm1 (opioid receptor, mu 1): implicated via orthology, IEA based on OPRM1 (Hsa)
- Pdgfb (platelet derived growth factor subunit B): marker via orthology, IEA based on PDGFB (Hsa)
- Pgf (placental growth factor): marker via orthology, IEA based on PGF (Hsa)
- Pik3r1 (phosphoinositide-3-kinase regulatory subunit 1): marker via orthology, IEA based on PIK3R1 (Hsa)
- Pla2g7 (phospholipase A2 group VII): marker via orthology, IEA based on PLA2G7 (Hsa)
- Plaur (plasminogen activator, urokinase receptor): implicated via orthology, IEA based on PLAUR (Hsa)
- Ptgs2 (prostaglandin-endoperoxide synthase 2): implicated via orthology, IEA based on PTGS2 (Hsa)
- Ptpn22 (protein tyrosine phosphatase, non-receptor type 22): implicated via orthology, IEA based on PTPN22 (Hsa)
- RT1-B (RT1 class II, locus B): implicated via orthology, IEA based on HLA-DQB1 (Hsa)
- RT1-Ba (RT1 class II, locus Ba): implicated via orthology, IEA based on HLA-DQA1 (Hsa)
- RT1-Bb (RT1 class II, locus Bb): implicated via orthology, IEA based on HLA-DQB1 (Hsa)
- RT1-Db1 (RT1 class II, locus Db1): implicated via orthology, IEA based on HLA-DRB1 (Hsa)
- RT1-Db2 (RT1 class II, locus Db2): implicated via orthology, IEA based on HLA-DRB1 (Hsa)
- Sema3c (semaphorin 3C): marker via orthology, IEA based on SEMA3C (Hsa)
- Slc11a1 (solute carrier family 11 member 1): implicated via orthology, IEA based on SLC11A1 (Hsa)
- Slc22a4 (solute carrier family 22 member 4): implicated via orthology, IEA based on SLC22A4 (Hsa)
- Spp1 (secreted phosphoprotein 1): implicated via orthology, IEA based on SPP1 (Hsa)
- Stat3 (signal transducer and activator of transcription 3): implicated via orthology, IEA based on STAT3 (Hsa)
- Syvn1 (synoviolin 1): implicated via orthology, IEA based on SYVN1 (Hsa)
- Tab2 (TGF-beta activated kinase 1/MAP3K7 binding protein 2): marker via orthology, IEA based on TAB2 (Hsa)
- Tab3 (TGF-beta activated kinase 1 (MAP3K7) binding protein 3): marker via orthology, IEA based on TAB3 (Hsa)
- Tap2 (transporter 2, ATP binding cassette subfamily B member): implicated via orthology, IEA based on TAP2 (Hsa)
- Thbd (thrombomodulin): implicated via orthology, IEA based on THBD (Hsa)
- Tnf (tumor necrosis factor): implicated via orthology, IEA based on TNF (Hsa), Tnf (Mmu) | marker via orthology, IEA based on TNF (Hsa)
- Tnfrsf1a (TNF receptor superfamily member 1A): implicated via orthology, IEA based on TNFRSF1A (Hsa)
- Trem1 (triggering receptor expressed on myeloid cells 1): marker, IEP PMID:27049384
- Tyms (thymidylate synthetase): implicated via orthology, IEA based on TYMS (Hsa)
- Tyrobp (transmembrane immune signaling adaptor Tyrobp): marker, IEP PMID:27049384
- Vdr (vitamin D receptor): implicated via orthology, IEA based on VDR (Hsa)
- Vegfa (vascular endothelial growth factor A): marker via orthology, IEA based on VEGFA (Hsa)
- Vim (vimentin): implicated via orthology, IEA based on VIM (Hsa)
- Zap70 (zeta chain of T cell receptor associated protein kinase 70): implicated via orthology, IEA based on Zap70 (Mmu)
- Zfp36 (zinc finger protein 36): implicated via orthology, IEA based on Zfp36 (Mmu)

Further genes annotated to more specific terms (49):
Mifl4, Stat4, LOC120102174, Aire, Rorc, Sh2d2a, Satb1, Bst2, Tnfsf13b, Icam1, Mifl2, Il18, Cd40lg, E2f1, Il2ra, Lacc1, Id3, Il6r, Cyp1a1, Il6, Pon1, Lta, Nefl, Apoe, Tgfb1,
Gdnf, Cyp19a1, Hnrnph1, Muc16, Nfkbia, Thbs1, Mbl2, Map3k14, Mif, Ccr7, Muc19, Hmox1, Il4, Bdnf, Reg1a, Traf3ip2, St14, Mifl3, Ctla4, Mif-ps1, Txlna, Selp, Slc26a2, Muc5ac

Identifier: DOID:7148
Synonyms: atrophic arthritis; RA; rheumatic arthritis or polyarthritis
Parent terms: is a rheumatic disease; is a primary immunodeficiency disease; is a arthritis
Child terms with annotated genes: Sjogren's syndrome (60); adult-onset Still's disease (2); systemic juvenile rheumatoid arthritis (30)
